regulation of transcription involved in G1/S transition of mitotic cell cycle (GO:0000083)
Rattus norvegicus, miEAA, GO Annotations indirect mature

microRNAs (1):
- rno-miR-9a-5p
